Organism: Rattus norvegicus
Source: miEAA, miRWalk GO mature

microRNAs (2):
rno-miR-124-3p, rno-miR-18a-5p

microRNA set: GO0048096 chromatin mediated maintenance of transcription
